# uniporter activity

Organism: Xenopus laevis
Source: Gene Ontology annotations
Aspect: molecular function
Evidence codes: IEA electronic annotation; ISS sequence or structural similarity

Catalysis of the transport of a single molecular species across a membrane; transport is independent of the movement of any other molecular species.

Genes annotated directly (1):
- slc16a12.S (solute carrier family 16 member 12 S homeolog): enables, ISS

Genes annotated directly: enables, IEA (4):
mcub.S, mcu.L, mcub.L, mcu.S

Further genes annotated to more specific terms (3):
slc17a9.S slc17a9.L slc17a7.S

Identifier: GO:0015292
Synonyms: facilitated diffusion carrier; single-species transporter activity
Parent terms: is a secondary active transmembrane transporter activity
Child terms with annotated genes: membrane potential driven uniporter activity (3)
